# MP:0000904 abnormal superior colliculus morphology

Organism: Mus musculus
Source: Enrichr library MGI Mammalian Phenotype 2017
Set type: genes associated with a phenotype

Genes (10):
Lmx1b Chrnb2 Tal2 Pou4f2 Strbp Tenm2 Vac14 Gli3 Ngfr Ireb2
